Organism: Drosophila melanogaster
Source: Alliance of Genome Resources disease annotations
Evidence codes: IEA electronic annotation

Associated genes (4):
- CG34355 (uncharacterized protein): marker via orthology, IEA based on THBD (Hsa)
- knk (knickkopf): marker via orthology, IEA based on THBD (Hsa)
- Snmp1 (Sensory neuron membrane protein 1): marker via orthology, IEA based on CD36 (Hsa)
- Snmp2 (Sensory neuron membrane protein 2): marker via orthology, IEA based on CD36 (Hsa)

Disease: granulomatosis with polyangiitis
An autoimmune disease that is characterized by necrotizing granulomatous inflammation of the upper and lower respiratory tract, glomerulonephritis, vasculitis, and the presence of antineutrophil cytoplasmatic autoantibodies (ANCAs) in patient sera, and is located in lung, located in kidney, located in skin resulting from an autoimmune attack by antineutrophil cytoplasmic antibodies against small and medium-size blood vessels.
Identifier: DOID:12132
Synonyms: necrotizing respiratory granulomatosis; Wegener's granulomatosis; Wegener's syndrome; Wegener granulomatosis; Wegener granulomatosis, formerly; WG
Parent terms: is a autoimmune disease of blood; is a interstitial lung disease; is a skin disease; is a kidney disease; is a Anti-Neutrophil Cytoplasmic Antibody-Associated Vasculitis
